Organism: Homo sapiens
Source: miEAA, NPInter mature

microRNAs (29):
hsa-miR-129-2-3p hsa-miR-1297 hsa-miR-142-3p hsa-miR-16-2-3p hsa-miR-195-3p hsa-miR-196a-3p hsa-miR-196b-3p hsa-miR-2278 hsa-miR-26a-2-3p hsa-miR-26b-3p hsa-miR-3145-3p hsa-miR-33a-3p hsa-miR-340-3p hsa-miR-4275 hsa-miR-4307 hsa-miR-433-3p hsa-miR-548a-5p hsa-miR-548b-3p hsa-miR-548c-3p hsa-miR-548d-3p hsa-miR-548h-5p hsa-miR-548i hsa-miR-548j-5p hsa-miR-548k hsa-miR-548l
hsa-miR-548n hsa-miR-548w hsa-miR-559 hsa-miR-587

microRNA set: LRRC4B
